(R)-3-Hydroxybutyric acid
Homo sapiens, DSigDB

Evidence: text mining of abstracts

Genes named with it (13):
- ALB (albumin): PMID 22666094, 20655437, 21217028, 23850720, 19544085, 20723686
- ATP8A2 (ATPase phospholipid transporting 8A2): PMID 24973017, 20818174, 23023753, 20632939, 20737676, 21341469
- DECR1 (2,4-dienoyl-CoA reductase 1): PMID 24283989, 21670981, 22851018, 24831709, 22002070
- GCG (glucagon): PMID 24275188, 20655418, 20579184, 20630210, 22013201
- HBB (hemoglobin subunit beta): PMID 21680176, 23850720, 24091723, 20882592, 23357227, 21813109
- HCAR3 (hydroxycarboxylic acid receptor 3): PMID 23526298, 21454438, 21454438, 21907911, 21907911, 21907911
- IGFBP1 (insulin like growth factor binding protein 1): PMID 24597307, 19663981, 22366138, 23772805, 19820067, 23692138
- INS (insulin): PMID 24334081, 20494168, 23774060, 24275188, 25049963, 22079709
- LBR (lamin B receptor): PMID 21509565, 24329995, 24836703, 20408140, 20638096, 20040158
- NDUFA5 (NADH:ubiquinone oxidoreductase subunit A5): PMID 20699574, 20006110, 21398106, 21596602, 23187739, 20695438
- NUCB2 (nucleobindin 2): PMID 19854992, 21426984, 23141417, 20494155, 20412943, 19820067
- PHB1 (prohibitin 1): PMID 20134235, 21845385, 22877240, 24007310, 20933541, 24566041
- PHETA1 (PH domain containing endocytic trafficking adaptor 1): PMID 24890344, 21791085, 21791085, 20534558, 21465509
